# agammaglobulinemia 8B

Organism: Homo sapiens
Source: Rat Genome Database disease ontology annotations
Evidence codes: IAGP association of genotype and phenotype

An agammaglobulinemia that is characterized by onset of recurrent infections in early childhood and that has material basis in homozygous loss-of-function mutation in the TCF3 gene on chromosome 19p13.

Genes annotated directly (1):
- TCF3 (transcription factor 3): IAGP from ClinVar; IAGP from OMIM; IAGP from ClinVar PMID:25741868

Identifier: DOID:0081143
Synonyms: agammaglobulinemia 8B, autosomal recessive; agammaglobulinemia, autosomal recessive, due to TCF3 defect; AGM8B
Parent terms: is a autosomal recessive disease; is a Agammaglobulinemia 8
